Transcription factor: ZNF408 (zinc finger protein 408)
Species: Homo sapiens
Database: ChEA3 tissue library, adipose
Content: genes co-expressed with the factor in samples of this tissue

Co-expressed genes (300):
TMEM115, ZNF668, TMEM250, SLC35B2, SIRT6, SLC35A2, SPINDOC, LMAN2, CPLANE2, BLOC1S4, ELK1, CBX8, CANT1, YIF1A, ZMYND19, MPG, SEC13, FBXW9, YIF1B, SCYL1, RIC8A, AP2S1, ZNF628, MAP2K2, MGAT4B,
B3GNT9, TRAF7, B3GALT6, YIPF2, AJM1, CHPF2, SERPINH1, SPSB2, FAAP100, SEC61A1, TAX1BP3, SPRN, MYPOP, DAPK3, ZNF579, GPSM1, TLCD3A, SDF4, NTMT1, EFNA4, LRRC42, TBL2, DDOST, CHST14, NCDN,
P4HB, ENTR1, SMPD1, KTI12, REXO4, CERCAM, TPRA1, SLC39A13, BBC3, FAM53A, SELENOM, IRAK1, RAB34, NAT14, RPUSD1, DOHH, SH3GL1, MYDGF, KCTD17, ARFGAP1, NACC1, TEKTIP1, POFUT2, TIGD5, GJD3,
COMT, NAB2, PGAP6, PPP5C, TM9SF1, COLGALT1, SSR4, B3GAT3, FKRP, NRSN2, SSR4P1, BAX, CHID1, CHMP1A, DDA1, HOMER3, PDLIM4, SPATC1L, AP2A1, KCTD5, SHISA4, HPS6, SCARF2, VKORC1, ZNF581,
PRAF2, NT5DC2, ALG1, PTDSS2, PIK3R2, CTU1, TMEM79, PUF60, TMEM240, ZNF497, SYDE1, CCDC137, EVA1B, SIGMAR1, CCDC71, GPC1, ERCC2, PYCR1, SOX12, PTPA, SLC27A4, ADAT3, B4GALT3, FBXL12, MOGS,
FKBP10, EVI5L, CCDC78, P3H1, CCNE1, PLOD3, SHMT2, AP1S1, CHST10, FIBP, POP7, ZNF771, ARHGAP39, IRF2BP1, RNF187, KLHL17, TBL3, GPX7, GNB1L, RHBDL1, TRMT61A, MRM1, CD276, MEIS3, TSEN34,
PHF23, COPE, GMPPA, TSPAN17, CTB-50L17.10, PLOD1, SH3BP5L, METRN, ANKRD34A, XXYLT1, WDR46, MIF, DVL2, CDC42EP5, ALDH18A1, RABEP2, VARS1, CCDC74A, JOSD2, GEMIN7, SLX9, MAN1B1, MINAR1, RNH1, IFI27L2,
DNAAF5, ABHD16B, TCF3, TOR1A, ZNF598, EMILIN1, CNP, WDR5, HSD11B1L, PRDX4, SNPH, EFEMP2, PRMT6, ARHGEF18, PPP1R37, CBX4, TRAF4, LRRC41, CDR2L, GPR137, CARM1, TMEM198, CKAP4, KLF16, SLC3A2,
GALNT2, NMRAL1, CDK4, ZNF837, MANF, NSMF, VASN, RELL2, SNAP47, COPG1, SURF4, REXO2, FARSA, CCDC102A, HAGHL, COMMD5, B9D1, PPP1R14B, LRRC8E, MBOAT7, VPS18, RPS19, FDX2, PLIN3, UBTD1,
LLGL1, ATAD3A, ITM2C, RTL8B, MLST8, HSPBP1, ST6GALNAC4, ZNF425, AP3D1, PUSL1, CSNK1G2, ZNF784, PPP2R1A, SLC52A2, P3H3, NCLN, DNAAF8, OAZ1, SPATA2, TRPV4, SUMF2, PSMG3, MRGBP, TBCC, DPP3,
SLC66A1, RHOD, TADA3, CORO1B, LOXL1, MAGED1, RAB11FIP5, TSSC4, SLC1A5, ADAMTS13, SESN2, ZNHIT2, P3H4, MEX3D, TRIM28, SZRD1, ZNF787, CUTA, RPS2, ZNF48, ETHE1, GMEB2, LSM14B, NCS1, PSMD3,
ALG2, BSG, NXT1, MBD3, TPM2, CTDP1, CHPF, GPX8, UBL7, NUDT11, CNN2, CLTA, BASP1, LRP10, VAX2, FNDC10, TAF6, ALG3, TXLNA, SDHAF1, ERGIC1, MARVELD1, CFAP119, OSTC, NIPSNAP1
